Organism: Homo sapiens
Source: Harmonizome dataset Reactome Pathways 2014
Set type: pathway

Genes (38):
ALB, APOD, AVP, LCN1, LCN12, LCN15, LCN9, PDZD11, SLC27A1, SLC27A4, SLC27A6, SLC28A1, SLC28A2, SLC28A3, SLC29A1, SLC29A2, SLC29A3, SLC29A4, SLC33A1, SLC35A1, SLC35A2, SLC35A3, SLC35B2, SLC35B3, SLC35B4,
SLC35C1, SLC35D1, SLC35D2, SLC5A6, SLCO1A2, SLCO1B1, SLCO1B3, SLCO1C1, SLCO2A1, SLCO2B1, SLCO3A1, SLCO4A1, SLCO4C1

Set: Transport of vitamins, nucleosides, and related molecules
Link: http://www.reactome.org/PathwayBrowser/#/R-HSA-425397
